microRNA set: C1orf53
Species: Homo sapiens
Database: miEAA, miRTarBase mature

microRNAs (1):
- hsa-miR-192-5p
